Organism: Homo sapiens
Source: Harmonizome dataset Pathway Commons Protein-Protein Interactions
Set type: interacting protein
Association: protein-protein associations from low-throughput or high-throughput protein-protein interaction data
Measurement: association by data aggregation

Genes (1275):
CDK5, EIF2AK4, AP3B1, HIP1, ARHGEF10L, FIG4, ECSIT, STXBP3, GOLIM4, STX5, NEK11, TSC2, NCKIPSD, PARVA, WASHC5, VIPAS39, CAMK2D, DDX39A, MAPK15, RAB11FIP2, MAP1S, CRTC2, HNRNPF, PSMC6, RPS18,
KIF5B, KIFBP, UBC, GTF3C4, DOP1B, PTPN1, KNTC1, CSK, DDX3X, DYNC2H1, RFC4, MAP2K1, HOOK2, PDZD8, SMARCAD1, ANXA2, TAP1, RFC3, RAB7A, JAK1, MAPK3, CDK17, DUSP3, RANBP1, GNA14,
PSMC2, BCL7C, CHD8, PTP4A1, SNX15, PRKD2, SNW1, ARHGEF26, MAPK13, CDK11A, DDX19A, EXOC6, DCTPP1, HAX1, TARDBP, UBL4A, MARK3, SRP54, DOCK1, DDX19B, PPP2CA, XPO6, VPS51, RIF1, PCYOX1,
ZCCHC8, MYO15B, ARL15, ANAPC5, FASN, RBBP5, RRAS, PBRM1, BZW1, TBC1D1, HNRNPAB, NAPA, AP1S1, TUBB4B, NSF, PI4KB, RUVBL1, LAMTOR3, OXSR1, SEPTIN9, PFKP, BLOC1S1, HSPA8, PDS5A, NCK2,
CHMP6, COPS6, PEX10, CTNNA1, MLKL, COPZ1, DNM1L, SUGT1, FGFR1, VPS37B, BAIAP2, NUP155, BTK, EEF1A1, PSMD11, U2SURP, YWHAZ, EIF2S1, SEPTIN10, SMC1A, PKN2, IL6ST, PRKAA2, CSNK1E, DOK1,
ANXA7, SNRNP70, SRSF3, BABAM1, NIPBL, RHOT1, VPS39, SRC, HSPD1, CLASP1, DLG1, SSB, CDK3, ARF5, TM9SF1, STX17, ANAPC7, CSNK2A1, PIP4K2C, DOK2, DCC, BRD8, SPTAN1, CCNB1, TAGLN2,
HNRNPA1, XRN2, YWHAQ, NEU1, ARF6, PDCD4, IPO9, USP8, SRSF7, SEC16A, MDN1, TRIM28, YES1, SNX5, THOC2, CBL, COQ8A, SRSF11, UBE2Q1, CSTF3, HCK, HNRNPA0, OSBPL8, SRP68, ARFGEF1,
CDC42EP1, EXOSC6, CDK12, MAPK14, CUL1, GOLGA7, FGD4, CLCN7, CSNK2B, CLTA, PWP1, NUP153, MYOF, USP54, TRAPPC4, RPS6KA2, CYLD, KPNA1, DRG1, EXOC1, NELFB, G3BP1, RAP1GDS1, YTHDC2, ANLN,
PPP2R1A, ADK, CCT5, CDC27, HSPA4, TXLNA, ATP5F1A, KIT, HAUS3, TNIK, MORF4L1, AMPD2, HSPA9, HNRNPH1, RHEB, BLOC1S2, PDHA1, DNM2, PTPN13, TIAL1, MEPCE, CDC73, DHX15, LUZP1, TWF1,
RSU1, CLN5, SF3B4, EPS8L2, PTK2, RIPOR2, CALR, RPS6KA3, SH3RF1, SNX3, SNAP29, STAG1, LIG4, MOSPD2, PLIN3, WLS, TUBB6, MAPK9, STXBP2, PSMC3, ALPK3, GOLPH3, BRIX1, RAB3GAP2, POLR2A,
RASAL2, SRSF1, PRPF6, SH3RF3, TBL1XR1, STK4, PHGDH, TANK, PIK3C2A, NUF2, RAP1A, ACIN1, AP3S1, ZNF207, PUF60, WDR33, USP48, DOCK2, DYNC1LI1, DYNC1LI2, SCAMP3, IRS2, SNX9, COPS3, ZW10,
TUBB, SLK, SMAD4, U2AF2, SNRNP200, PHKB, GBF1, SHC1, MAPK1, PPT1, PHKG2, CASP9, WEE1, SMCHD1, PTPN11, SYNJ2BP, PPM1B, POLR2E, SQSTM1, GNPAT, GNAQ, NSUN5, CTSA, LYN, GIGYF1,
TBK1, NEK6, PEX19, STARD7, LRBA, PDLIM7, SFPQ, RHOF, IST1, KDM1A, PTK2B, PEX16, THOC1, ATR, EPB41L2, TBC1D10B, DIAPH1, EIF5B, TRIP13, CHP1, KLC4, VAC14, CHEK1, PUM1, GAPVD1,
VPS16, RBMX, SEPTIN11, ATP6V1E1, RANGAP1, VPS33B, CHD7, KMT2D, DHX9, FYTTD1, LCK, RAP2B, PDS5B, NCKAP1, GRTP1, APPL2, IPO5, TBC1D22A, DDX42, PRKCB, CCNT1, VPS26A, ARL2, MARK1, MTA2,
SNX7, RBX1, ERGIC2, PRKAA1, KIF4A, VPS52, BAD, SMARCD1, TOX4, TMEM94, PCF11, SMN2, RAB25, LAMP2, CDC25C, KIF21A, ABCD3, ATAD1, SNX12, BAZ1A, COPG1, RALY, ABR, SF3A3, CCT8,
AFG2A, AP3M1, PSMD2, CCT3, EXOSC10, INTS3, MAP3K2, GTPBP4, NCAPG, TP53BP2, FNBP1L, ARHGAP1, TMED1, BIN1, SMC4, STX3, PKP3, PGAM5, WAPL, SIGMAR1, PIK3R4, KLC1, COPS5, EPHB2, DCTN1,
PKN1, BUB1B, FUBP1, RMND1, PLK1, DHX8, STX12, BRAF, PAK4, EBNA1BP2, RGS12, TTN, HSPA5, DSP, PEX2, TELO2, DNAJA1, SNF8, STAT3, HNRNPD, ERLIN2, COPE, CCT4, ILF3, PRPF8,
SART1, CPSF2, SPTBN1, STX18, EHD4, WDFY3, MYH9, RHOA, WASHC4, EEFSEC, ERGIC1, YBX3, ATP6V1A, ATF2, YWHAG, IQGAP1, PLA2G4A, TJP2, HIRA, EFTUD2, RABL2A, TUBG2, BLTP3B, EXOC7, R3HDM1,
CLASP2, DEPDC7, OLA1, THRAP3, SPEG, YKT6, WDR5, TUFM, HNRNPA2B1, DENND4C, SYK, ORC2, AGK, TNK2, KIAA1671, VAPB, ABL2, UPF2, RAB35, HNRNPU, PARP8, RAB21, RUFY1, SNTB2, HRAS,
EIF4A3, PTPN9, CSNK2A2, TUBB2A, KIF1B, CAND1, TRIM32, CDC16, NUCLEOLIN, RPS25, ERBIN, REPS1, VPS11, EDC3, VPS25, HDLBP, METTL13, SNAP23, MAP3K3, MORF4L2, ARFRP1, LSG1, SEC61B, YWHAH, DDX23,
TTC28, NCAPD2, JAK2, RPL22, SETX, PSMC5, VPS33A, RPS6KA5, STOML2, AGAP3, CDC42SE2, RPS6KB2, PRKDC, DENND1A, CNOT1, CTTN, CDC42BPB, LMNA, AP2M1, HLTF, SIK3, NRAS, PELP1, HNRNPC, CDK18,
IMPDH2, DOCK11, TTK, AURKB, RTCB, VTA1, MBD3, LDLRAP1, NAGLU, RPS3, RAB43, NCAPH, CKAP5, DMAP1, SNX17, TCP11L1, RAB20, INTS1, ATP5F1B, ACVR2B, ACOX3, PPM1H, CEP170B, RUVBL2, EPHB1,
PTBP1, PIK3R1, EXPH5, PKM, DPF2, EPPK1, DDX41, CHD3, SUPV3L1, SCFD2, SNX8, EPB41L3, VASP, CNP, AP2B1, TESK2, RBM10, VAMP3, MAPK6, RFC5, HIP1R, RIPK2, PKN3, STX4, DTNBP1,
ACTL6A, RRAS2, PUM2, NONO, CASK, RAD18, MAP4K5, RAF1, PAK1, GAK, MAPK7, SEC61G, RAB1A, RHOG, TGFBR1, CLK1, HSPA12A, PSAP, PSMD13, SAMD4B, ANAPC1, NR2C2, DDX6, MAPKAPK2, AP3D1,
WDFY1, NTRK1, STX7, VPS36, ANKFY1, CDIPT, NEK9, PITPNM1, ETV6, CDC23, PSMD3, RPL3, TUBB2B, RPS14, CSE1L, STAT5A, SH3PXD2A, NUP37, IL6R, SF3B3, HNRNPK, KPNB1, COG3, SCAMP1, DDX21,
CSNK1G3, IL2RB, SH2D3A, REEP4, RBM15, ARAF, ANXA9, POLD1, FHOD1, CDC42, PLEK2, API5, HLA-B, PPFIA1, RALA, MAP2K4, SAMD4A, SORBS2, SPC25, RPL4, IL2, HDAC4, VPS29, SF3B1, RBM17,
SEPTIN2, IRF9, TBKBP1, HDAC7, MON2, GALC, TMX1, MVB12A, PPP1CA, RPL31, HDAC5, RPS6KA1, ABCF3, ARF4, MCC, PARP4, BCAP31, PCBP2, GBA1, UNC93B1, SORBS1, USO1, IKBKE, TPD52L1, COG4,
PHLDA2, FER, TRAP1, TBC1D4, CAMK2G, STAT1, EHD1, TAP2, WASH2P, NOLC1, CPNE3, SEC61A1, CDK7, ARID1A, RIC8A, GADD45GIP1, GTF3C1, CDK1, RCOR1, MCM2, HTT, LIMA1, CDK9, NIBAN2, HSD17B4,
LEMD3, RAPGEF6, BTAF1, PEX14, MNAT1, EIF4E2, RALB, AZI2, FRYL, TAOK3, PRKCA, ZFPL1, NBN, UNC45A, GTF3C3, GSK3A, PHLDB2, SMC2, EXOC8, INTS13, ARAP1, TNK1, RAB9A, SRSF5, DNAJC13,
DCTN2, USP39, RPL12, SCARB2, APBB1IP, SMARCE1, PDCD6IP, SNRNP40, CALM1, YIF1A, LRWD1, SYNCRIP, GSK3B, CAD, AGPS, CYFIP2, HSPA1B, BCAS2, UBE2M, KLC2, MSH2, TBC1D17, EIF4G2, PPP2R1B, ILK,
YY1, LRRC40, GSDME, MRE11, DYNC1I2, RPL36, PRKAB1, FLII, XPO4, MED4, NLK, GTPBP1, TUBB1, BMPR1A, NFIC, CNKSR1, MAGED2, VRK1, EXOC4, PRPF19, TRAPPC3, SNX27, SND1, LSM14A, CDKN2AIP,
SDF4, ZWILCH, SNRPD3, ARHGAP17, HGS, GATAD2A, TAF9, SH3GL2, CDC5L, VPS45, EIF3J, TRUB1, TGFBRAP1, USP9X, VIM, SHKBP1, MLH1, PABPC1, SRGAP2, RAB5B, ARHGAP8, AFF4, ATRX, GFPT1, RBBP7,
RNF2, PEX1, KIF1C, STAT5B, PEX13, OSBPL11, NAV1, STAM, R3HDM2, ACTN4, SGK3, WNK1, SACK1A, CCDC6, BRD3, EXOC5, NQO2, GOSR2, MTREX, PPP2R2A, ATM, CPSF3, PURA, SEC22B, CLP1,
DDX39B, PRKAB2, TSC1, SMAD2, PKP2, HSP90B1, CIB1, NAPG, CCT7, DOCK5, RAB18, PLEKHA5, STK3, DDX17, TRAPPC5, AURKA, SF3A1, PEX3, PNN, RAB13, GRIN1, RBM14, EIF2S3, SCYL1, ARHGAP18,
SH3BP1, MAP3K4, ROCK2, GCN1, SNX1, PLEKHA1, SH3GLB2, PEX5, RBM45, POLR1C, KTI12, YWHAB, CISD2, RFC2, RPL23A, DDR1, EGFR, KRAS, WDR83, ACTB, BNIP1, ORC3, MTMR12, PMF1, RAB11FIP1,
AP2A1, EIF2AK1, RBM39, FANCI, ARCN1, HSP90AA1, PSMC4, ZFP36L2, IL6, MAP2K3, PICK1, DDX1, KIF2C, BMP2K, STK39, MTOR, TUBB4A, ALDOA, ILF2, POGZ, RIN1, RAB8A, SACM1L, CCT2, VPS35,
HNRNPA3, COPA, JAK3, RPS6KA4, BZW2, AHNAK, SRP19, LRRC47, PRKCQ, RB1, STEAP3, ELAVL1, PDE4A, RALGPS2, GULP1, LANCL1, EIF4A1, RHOT2, COPG2, SNAPIN, COPB1, FOXO3, ATAD3B, PTPN6, HELLS,
INPPL1, LARP1, TBC1D5, SF3B2, SNX13, SH3GLB1, SRP72, FIP1L1, CSNK1D, EXOC2, GOLPH3L, GNA11, SEPTIN7, SLC30A9, USE1, KPNA2, NADK, PKMYT1, KIF11, ATP6V1D, CAPZA1, IL2RA, DENND4A, SELENBP1, PFKFB2,
ACAP2, GARRE1, C2CD5, SEL1L, PTPN18, SOS1, HBS1L, CAMKK1, OSBP, NDC80, XPO7, PDPK1, LUC7L2, ARAP3, PLEKHF2, CPSF4, SMARCB1, EPB41L5, STK38, TLN1, DIDO1, TYK2, SMC3, MARK4, PCTP,
DYRK1A, PITPNA, SHROOM3, ABI1, PPP2R5D, HOOK1, ABCF1, KIF27, ARL8B, GTF3C2, FGD3, PACSIN2, DCK, GOSR1, MARK2, MLLT1, NKIRAS2, ADCK1, RPL19, XRCC6, ATP6V1H, MAD1L1, TUBA4A, CDC42BPG, HSP90AB1,
HDAC2, NCSTN, SNX6, IL17RD, PSMC1, ETF1, KSR1, SFT2D2, RAC1, RIOK1, MAP3K8, SEC23B, RAD21, EIF3E, PABPN1, WDR18, ROCK1, PRKAG1, DGKQ, HNRNPM, PRPF40A, SEC31A, MATR3, ABLIM1, EIF3H,
HNRNPR, SHOC2, HSPB1, GPRC5A, ARL6IP1, NF1, NELFA, DYNC1H1, MELK, TUBA3E, PRKCD, SCYL2, CPSF7, UPF1, ATP6V0C, BLM, LIMS1, TTC19, SRSF6, ACTR2, RACGAP1, SHD, AP2A2, SMARCC1, PLK4,
MYO6, WIZ, SRRM1, TSG101, DYNLL1, ACTR1A, BUB3, TANC2, CSNK1A1, LMO7, MAP2K7, TUBA1B, KRT8, G3BP2, TUBB8, SCAMP2, ATP5F1C, RPL8, COG5, EXO1, RANBP2, TAF12, RAB2A, TUBGCP3, CHD1L,
TUBGCP2, TEC, GM2A, SMARCC2, MAST2, RINT1, GATAD2B, ACVR1, DDX5, GRIN2D, HAUS1, ERBB3, RTKN, ULK3, KIAA0930, TBC1D15, CCT6A, RAE1, MAP3K11, TCP1, ENAH, NAAA, BCR, SACK1B, IRS4,
ACSF2, CUX1, POLE, CHD4, HIPK1, ZNF326, RING1, SMARCA5, YWHAE, ARL5A, TUBB3, CPLX1, GRB2, SNX2, BLOC1S4, PPP2R2B, DHRS4, UBA5, RAB1B, ADRM1, GIGYF2, GOLT1B, PFKM, DMTN, CCNH,
GAB2, EPHB4, SUMO2, RPS19, COPB2, GEMIN4, CAMK2A, FYN, RPLP0, SMARCA2, OSBPL3, SCAMP4, RBM4, PSEN1, TAOK1, CRTC3, EIF2S2, PPFIBP1, CDK2, EPHA7, NEDD1, GOPC, ABL1, GTF2I, STK16,
TRIP12, ADNP, SIK2, ZNF638, TTC1, RICTOR, SYMPK, PRKAR2A, LIN7C, MVP, NELFCD, SNX4, IQGAP2, CAPG, PLEKHA7, URGCP, NR2F6, ACVR1B, MSH6, XPOT, TUBA1A, GSPT1, MAPK8, CLPB, PTPN14,
TMPO, NCOR1, NF2, HTATSF1, ATP6V1B2, SIPA1L3, VPS28, TBC1D22B, EIF3G, IK, ANXA6, MAPK10, ELMO3, GRIP1, RAB5A, NTN1, SEPTIN8, SKP1, PARVB, LIMK1, VAPA, CDC37, SNX14, PLRG1, AP1B1,
ATG3, TUBG1, FEN1, DIAPH3, RPL13, ITPK1, CEP170, SNRPB2, CPSF1, TNFAIP8, DDX46, HDAC1, AFG2B, BUB1, LAMP1, NACC1, INTS12, PICALM, UCHL5, CAMKK2, SEC31B, TBC1D9B, LRPPRC, CDK16, NFE2L2,
STAT6, PSMD12, VPS18, TNFRSF14, FUS, MAD2L1, PLEC, ATP6V1C2, CAB39, LIMK2, FAR1, IL2RG, GDI2, EIF3L, U2AF1, NUDC, MAP4K2, EXOC3, RPL7A, ADAM28, CAMK2B, ARHGEF2, EIF3I, AQR, CHERP,
SRRM2, KHDRBS1, AAK1, MAP3K1, RAD50, PAXIP1, ANP32A, NR2F2, DYNLRB1, BCLAF1, SEH1L, HRNR, SNUPN, PSMD1, SRSF2, FERMT1, ARHGEF1, NCOR2, PIK3CA, TTI1, UBE2N, GRAMD1A, MOB1B, PHLDA3, ARFGEF2

Gene set: MAP2K2
mitogen-activated protein kinase kinase 2. The protein encoded by this gene is a dual specificity protein kinase that belongs to the MAP kinase kinase family. This kinase is known to play a critical role in mitogen growth factor signal transduction. It phosphorylates and thus activates MAPK1/ERK2 and MAPK2/ERK3. The activation of this kinase itself is dependent on the Ser/Thr phosphorylation by MAP kinase kinase kinases. Mutations in this gene cause cardiofaciocutaneous syndrome (CFC syndrome), a disease characterized by heart defects, mental retardation, and distinctive facial features similar to those found in Noonan syndrome. The inhibition or degradation of this kinase is also found to be involved in the pathogenesis of Yersinia and anthrax. A pseudogene, which is located on chromosome 7, has been identified for this gene. [provided by RefSeq, Jul 2008] (NCBI Entrez Gene Database, 5605)
Link: http://www.ncbi.nlm.nih.gov/gene/5605
